GO term: galactitol-1-phosphate 5-dehydrogenase activity
Species: Escherichia coli K-12
Database: Gene Ontology annotations
Description: Catalysis of the reaction: galactitol-1-phosphate + NAD+ = D-tagatose 6-phosphate + NADH + H+.
Identifier: GO:0008868
Parent terms: is a oxidoreductase activity, acting on the CH-OH group of donors, NAD or NADP as acceptor
Aspect: molecular function
Evidence codes: IBA biological aspect of ancestor; IDA direct assay; IEA electronic annotation

Genes annotated directly (1):
- gatD (galactitol-1-phosphate 5-dehydrogenase): enables, IDA PMID:26143925; IEA; IBA
